Transcription factor: INSM2 (INSM transcriptional repressor 2)
Species: Homo sapiens
Database: ChEA3 tissue library, fibroblast
Content: genes co-expressed with the factor in samples of this tissue

Co-expressed genes (300):
RPL15P4, GPR151, RP11-814E24.1, CIMAP1A, YPEL4, RXFP4, CHRNB2, MCCD1, ANKRD60, SNX32, CTRB1, WDR38, OR52I1, RNF225, LENEP, BEST1, SMLR1, CFAP276, GBX1, DDX11L8, CD80, LPAR4, AC012362.3, METTL21C, USH2A,
SLFNL1, H1-9P, AC011999.1, CICP16, C20orf204, CALR3, RP11-505K9.3, H4C15, CCDC17, HLA-V, GPR179, CEP95, KRT8P29, NANOS1, TGM4, NECAP1P2, MAP3K12, GGCX, C10orf55, DHH, RP11-40B20.1, LTB, AC004980.7, DRC9, ZNF302,
FMN1, ACAP1, TTLL5, RP11-546B8.6, TTC34, AC009237.10, CFLAR, WTIP, ACKR5, SASH3, H1-12P, PSD, ST3GAL2, HOXB4, RP11-480G7.2, QRFP, DDX11L5, GNRHR2, H1-8, H3C6, RP11-109N23.1, POU5F1P3, RP11-644F5.10, LL0XNC01-39B3.1, TMEM45A,
RP11-440G2.2, ECEL1P3, PDE12, TBC1D8B, TRPM5, EFHC1, FOXD4L4, KPNA5, PYGB, MAP2, DNM1P38, C8B, DDX11L16, KLF4, RP11-109L13.5, CTC-441N14.4, KLB, CLN5, ABI2, ADCY1, FAM106DP, LCT, DPY19L2P2, MEGF11, GSN,
NOPCHAP1, MORC4, CHD2, SOX2, IRF1, KRT18P37, LARP1P1, POU5F1, OR55B1P, AC012314.19, H4C10P, BLOC1S6, MIPOL1, MST1, C12orf76, CLK3, NKPD1, NEDD4, LIMD1, RPS6KL1, FTO, CFAP54, RP11-642E20.3, SINHCAFP3, CACFD1,
RP1-47A17.1, GP1BA, ZDHHC11B, B3GALT4, CCDC125, FAM241A, ADCY9, IL23A, FRK, NAIP, RP11-152F13.13, OR52W1, RHOF, RP11-642E20.5, HLA-DQA1, ZNF445, MED9, ANKRD12, BRD2, SPATS1, EFL1P2, CTD-2319I12.9, CYSLTR1, CTRB2, ENTHD1,
C15orf40, MAPKAPK5, NDUFB4P11, TRIM51, REL, OR10AC1, FSIP1, CTD-2267D19.7, INTS6, GVINP2, SULT1B1, MTMR10, NIPA1, OR8B9P, KIAA1328, HOXA2, REEP1, VSIG10L, ALDH3B2, BCL2A1, HINT3, RPAP2, CCDC85C, FEZ2, WNT4,
SOD2, AL358852.1, NFE2L3, ANKLE2, CIDEA, MTRFR, RSRC2, B4GALNT2, OR4F5, RP11-19N8.6, TMEM212, GDF11, USP49, TMEM200C, RP4-640E24.1, SCAND2P, ADAM22, ASTN2, RP11-10O17.1, CACNA2D4, HEXIM1, OR3B1P, METTL21A, PPP1R12B, UGT1A4,
KRTAP13-2, CRYBA1, POLR2J3, FMNL3, KCNB1, FSIP2, NUTM2D, OR4A8, CNKSR3, CDKN1B, SPDYE16, CRIPTOP7, RP11-33B1.1, TRIM67, RP11-203M5.6, FOXD4L3, ZNF687, AC009014.3, RP11-178C3.7, AC010967.1, AP000769.1, RP11-216N14.5, CDHR5, ZNF740, TDRD10,
BSN, FOXD4L5, DNASE2B, WFIKKN1, SPATA31G1, RP11-226F19.1, OR51B5, PROCA1, MTCO2P18, RP11-331F4.4, ASB3, PLA2G2E, MSH4, ZNF562, ORM2, AL023806.1, MNMIP1, RGS1, AL136097.1, FBXO41, C6orf15, TRBV4-3, ADIG, ATP6V0A1, ORC4,
EML6, OR6C4, MMP17, GJB1, ZNF79, S100A1, GTPBP1, ADAMTSL3, CAMK4, TMEM182, RP11-46D6.4, MAPT, ST6GALNAC2, PHLDA1, MTO1, SYNRG, VMP1, TPPP, WDPCP, TET2, MROH7, CD55, AC138517.6, MPI, TRIM41,
ROCK1P1, R3HDM2P1, SMAD2, TAF13P2, TTC7B, KYNU, PPP1R10, PARP15, GPX2, RP11-111F5.5, NUTM2B, ATP5MC1P1, HAPSTR1, RP11-717A5.1, ZNF75A, FBXL2, ATP10B, ZC3H6, ZNF776, INTU, CD200R1, TRBV22-1, TRIM52, IER5, C4orf36
